# uptake by intestinal cell defective

Organism: Caenorhabditis elegans
Source: WormBase phenotype annotations

Uptake of subtances from the intestine is altered from that observed in control animals.

Genes whose perturbation gives this phenotype (5):
- cav-2 (Caveolin-2): (allele) WBPaper00046406
- cup-1: (allele) WBPaper00004883
- pqbp-1.1 (WW domain-containing protein): (allele) WBPaper00032449
- rme-8 (J domain-containing protein): (allele) WBPaper00004883
- tat-1 (Phospholipid-transporting ATPase tat-1): (allele) WBPaper00040189

Further genes annotated to more specific terms (46):
- skr-3 (Skp1-related protein)
- lipl-5 (Lipase lipl-5)
- B0041.5 (Solute carrier family 35 member F5)
- spl-1 (Sphingosine-1-phosphate lyase)
- elt-2 (Transcription factor elt-2)
- gpx-1 (Glutathione peroxidase 1)
- ceh-88 (Homeobox domain-containing protein)
- F54C9.7 (uncharacterized protein)
- pept-1 (Peptide transporter family 1)
- F56C9.3 (Cation efflux protein cytoplasmic domain-containing protein)
- spin-1 (Major facilitator superfamily (MFS) profile domain-containing protein)
- dsc-4 (Microsomal triglyceride transfer protein homolog)
- pes-9 (Peptidase M20 dimerization domain-containing protein)
- eak-7 (MTOR-associated protein MEAK7)
- nhx-2 (Na(+)/H(+) exchanger protein 2)
- ltah-1.2 (Peptidase M1 leukotriene A4 hydrolase/aminopeptidase C-terminal domain-containing protein)
- mtl-2 (Metallothionein-2)
- rps-23 (Small ribosomal subunit protein uS12)
- rps-14 (Small ribosomal subunit protein uS11)
- aip-1 (AN1-type domain-containing protein)
- sft-4 (Surfeit locus protein 4 homolog)
- acdh-3 (Short/branched chain specific acyl-CoA dehydrogenase, mitochondrial)
- lys-1 (Lysozyme-like protein 1)
- rps-17 (Small ribosomal subunit protein eS17)
- rict-1 (RICTOR_N domain-containing protein;Rapamycin-insensitive companion of mTOR domain-containing protein)
- dif-1 (Protein dif-1)
- daf-15 (Raptor N-terminal CASPase-like domain-containing protein)
- T08G5.1 (Titin)
- rab-1 (RAB family)
- hil-3 (Histone H1.3)
- lmp-1 (LAMP family protein lmp-1)
- F28D1.13 (ncRNA)
- apm-1 (MHD domain-containing protein)
- mif-3 (MIF-like protein mif-3)
- nspg-6 (DUF19 domain-containing protein)
- B0041.8 (Plus3 domain-containing protein)
- lys-7 (Lysozyme-like protein 7)
- pck-2 (Phosphoenolpyruvate carboxykinase)
- pabp-2 (RRM domain-containing protein)
- asp-3 (Aspartic protease 3)
- elo-2 (Long chain fatty acid elongase 2)
- cah-3 (Putative carbonic anhydrase 3)
- nlp-3 (Neuropeptide-Like Protein)
- ugt-61 (UDP-glucuronosyltransferase)
- rpl-9 (Large ribosomal subunit protein uL6)
- hda-1 (Histone deacetylase 1)

Identifier: WBPhenotype:0001763
Parent terms: is a epithelial cell physiology variant
Child terms with annotated genes: peptide uptake by intestinal cell variant (46)
